GO term: ATPase inhibitor activity
Species: Schizosaccharomyces pombe
Database: Gene Ontology annotations
Description: Binds to and stops, prevents or reduces an ATP hydrolysis activity.
Identifier: GO:0042030
Synonyms: adenosinetriphosphatase inhibitor
Parent terms: is a molecular function inhibitor activity
Aspect: molecular function
Evidence codes: IDA direct assay; IEA electronic annotation; ISO sequence orthology

Genes annotated directly (3):
- inh1 (ATPase inhibitor): enables, IEA; ISO
- oxr1 (V-type ATPase inhibitor and disassembly protein in response to oxidative stress Oxr1): enables, ISO
- sti1 (chaperone activator Sti1): enables, IDA (has input hsp90) PMID:23664927; IEA
